Pathway: asparagine biosynthesis
Species: Homo sapiens
Database: HumanCyc, ConsensusPathDB

Genes (3):
- ASNS (asparagine synthetase (glutamine-hydrolyzing))
- GOT1 (glutamic-oxaloacetic transaminase 1)
- GOT1L1 (glutamic-oxaloacetic transaminase 1 like 1)
